NADH dehydrogenase activity
Candidozyma auris, Gene Ontology annotations

Catalysis of the reaction: NADH + H+ + acceptor = NAD+ + reduced acceptor.

Identifier: GO:0003954
Parent terms: is a oxidoreductase activity, acting on NAD(P)H
Child terms with annotated genes: NADH dehydrogenase (ubiquinone) activity (11)
Aspect: molecular function
Evidence codes: IEA electronic annotation

Genes annotated directly (3):
- CJI97_001458: enables, IEA
- CJI97_002072: enables, IEA
- CJI97_002073: enables, IEA

Further genes annotated to more specific terms (8):
B9J08_002759 B9J08_003122 B9J08_003300 B9J08_004753 CJI97_001518 CJI97_002692 CJI97_003375 CJI97_004699
